Gene set: Mitochondrial inner membrane presequence translocase complex
Species: Homo sapiens
Database: Enrichr library Jensen COMPARTMENTS
Set type: proteins located in a subcellular compartment
Resource: http://compartments.jensenlab.org/

Genes (10):
- TIMM17B (translocase of inner mitochondrial membrane 17B)
- TIMM50 (translocase of inner mitochondrial membrane 50)
- TIMM23 (translocase of inner mitochondrial membrane 23)
- SLC25A6 (solute carrier family 25 member 6)
- TIMM21 (translocase of inner mitochondrial membrane 21)
- PAM16 (presequence translocase associated motor 16)
- GRPEL2 (GrpE like 2, mitochondrial)
- TIMM10 (translocase of inner mitochondrial membrane 10)
- TIMM17A (translocase of inner mitochondrial membrane 17A)
- TIMM23B (translocase of inner mitochondrial membrane 23 homolog B)
